Organism: Homo sapiens
Source: miEAA, miRPathDB GO Biological process mature

microRNAs (37):
- hsa-miR-1207-5p
- hsa-miR-4278
- hsa-miR-143-3p
- hsa-miR-5003-5p
- hsa-miR-22-3p
- hsa-miR-6836-5p
- hsa-miR-145-5p
- hsa-miR-155-5p
- hsa-miR-152-3p
- hsa-miR-656-3p
- hsa-miR-21-5p
- hsa-miR-9-5p
- hsa-miR-96-5p
- hsa-miR-205-5p
- hsa-miR-199a-5p
- hsa-miR-214-3p
- hsa-miR-451a
- hsa-miR-203a-3p
- hsa-miR-124-3p
- hsa-miR-130a-3p
- hsa-miR-140-5p
- hsa-miR-29b-3p
- hsa-miR-200c-3p
- hsa-miR-5011-5p
- hsa-miR-34a-5p
- hsa-miR-6794-5p
- hsa-miR-34c-5p
- hsa-miR-34a-3p
- hsa-miR-4716-3p
- hsa-miR-190a-3p
- hsa-miR-6789-5p
- hsa-miR-148a-3p
- hsa-miR-1277-5p
- hsa-miR-181a-5p
- hsa-miR-6132
- hsa-miR-135b-5p
- hsa-miR-133b

microRNA set: connective tissue development
